Thromboangiitis Obliterans
Homo sapiens, Harmonizome dataset DisGeNET Gene-Disease Associations

OMIM mapping confirmed by DO. [LS]. (Human Disease Ontology, DOID_12918)

Link: https://www.disgenet.org/browser/0/1/0/C0040021
Set type: disease
Association: gene-disease associations curated from genetic association studies
Measurement: genetic association by data aggregation from genome-wide association and other genetic association studies

Genes (121):
- TG (thyroglobulin)
- SMAD2 (SMAD family member 2)
- FLT1 (fms related receptor tyrosine kinase 1)
- MAPK8 (mitogen-activated protein kinase 8)
- NOTCH1 (notch receptor 1)
- CD14 (CD14 molecule)
- SELE (selectin E)
- MYD88 (MYD88 innate immune signal transduction adaptor)
- SLIT2 (slit guidance ligand 2)
- HLA-A (major histocompatibility complex, class I, A)
- PSMD1 (proteasome 26S subunit, non-ATPase 1)
- CXCL8 (C-X-C motif chemokine ligand 8)
- CSE1L (chromosome segregation 1 like)
- RBM45 (RNA binding motif protein 45)
- PRKCA (protein kinase C alpha)
- SMC3 (structural maintenance of chromosomes 3)
- F2 (coagulation factor II, thrombin)
- ACTA2 (actin alpha 2, smooth muscle)
- STAT1 (signal transducer and activator of transcription 1)
- IFNG (interferon gamma)
- AKT1 (AKT serine/threonine kinase 1)
- IL1B (interleukin 1 beta)
- KNG1 (kininogen 1)
- LGALS9 (galectin 9)
- SYK (spleen associated tyrosine kinase)
- PTK2B (protein tyrosine kinase 2 beta)
- HLA-DOA (major histocompatibility complex, class II, DO alpha)
- FGF1 (fibroblast growth factor 1)
- PPARG (peroxisome proliferator activated receptor gamma)
- PTX3 (pentraxin 3)
- HMGB1 (high mobility group box 1)
- NLRP3 (NLR family pyrin domain containing 3)
- TGFB1 (transforming growth factor beta 1)
- IL1A (interleukin 1 alpha)
- IGF1R (insulin like growth factor 1 receptor)
- FABP4 (fatty acid binding protein 4)
- ZNF263 (zinc finger protein 263)
- NOS3 (nitric oxide synthase 3)
- CD40LG (CD40 ligand)
- MKI67 (marker of proliferation Ki-67)
- SPAM1 (sperm adhesion molecule 1)
- TNF (tumor necrosis factor)
- JAG1 (jagged canonical Notch ligand 1)
- PRKCB (protein kinase C beta)
- IGF1 (insulin like growth factor 1)
- HLA-B (major histocompatibility complex, class I, B)
- PRRT2 (proline rich transmembrane protein 2)
- SEMA5B (semaphorin 5B)
- TLR4 (toll like receptor 4)
- IL17A (interleukin 17A)
- ICAM1 (intercellular adhesion molecule 1)
- MT-CO2 (mitochondrially encoded cytochrome c oxidase II)
- HLA-DPB1 (major histocompatibility complex, class II, DP beta 1)
- AGER (advanced glycosylation end-product specific receptor)
- IL21R (interleukin 21 receptor)
- PTPRC (protein tyrosine phosphatase receptor type C)
- GATD3 (glutamine amidotransferase class 1 domain containing 3)
- BCL2 (BCL2 apoptosis regulator)
- CD40 (CD40 molecule)
- SS18L1 (SS18L1 subunit of BAF chromatin remodeling complex)
- VEGFA (vascular endothelial growth factor A)
- TSHR (thyroid stimulating hormone receptor)
- BCAR1 (BCAR1 scaffold protein, Cas family member)
- LOC102724023 (glutamine amidotransferase class 1 domain containing 3B)
- PIK3CD (phosphatidylinositol-4,5-bisphosphate 3-kinase catalytic subunit delta)
- HES1 (hes family bHLH transcription factor 1)
- OMG (oligodendrocyte myelin glycoprotein)
- CXCL1 (C-X-C motif chemokine ligand 1)
- HAVCR2 (hepatitis A virus cellular receptor 2)
- BMP4 (bone morphogenetic protein 4)
- STAT3 (signal transducer and activator of transcription 3)
- UCP1 (uncoupling protein 1)
- HLA-DQA1 (major histocompatibility complex, class II, DQ alpha 1)
- HGF (hepatocyte growth factor)
- IL10 (interleukin 10)
- EDN1 (endothelin 1)
- PIK3CB (phosphatidylinositol-4,5-bisphosphate 3-kinase catalytic subunit beta)
- UCN (urocortin)
- NR5A1 (nuclear receptor subfamily 5 group A member 1)
- SRP9 (signal recognition particle 9)
- OPN1SW (opsin 1, short wave sensitive)
- ST3GAL5 (ST3 beta-galactoside alpha-2,3-sialyltransferase 5)
- HPSE (heparanase)
- IL23R (interleukin 23 receptor)
- SAT2 (spermidine/spermine N1-acetyltransferase family member 2)
- LOX (lysyl oxidase)
- CD34 (CD34 molecule)
- NR3C1 (nuclear receptor subfamily 3 group C member 1)
- IL17RC (interleukin 17 receptor C)
- HOXB2 (homeobox B2)
- PIK3CG (phosphatidylinositol-4,5-bisphosphate 3-kinase catalytic subunit gamma)
- PDCD4 (programmed cell death 4)
- SLC38A2 (solute carrier family 38 member 2)
- IL6 (interleukin 6)
- THY1 (Thy-1 cell surface antigen)
- PIK3CA (phosphatidylinositol-4,5-bisphosphate 3-kinase catalytic subunit alpha)
- FOXP1 (forkhead box P1)
- VCAM1 (vascular cell adhesion molecule 1)
- UBE2C (ubiquitin conjugating enzyme E2 C)
- CTNND1 (catenin delta 1)
- IL1RN (interleukin 1 receptor antagonist)
- GATA3 (GATA binding protein 3)
- APOA1 (apolipoprotein A1)
- ST8SIA1 (ST8 alpha-N-acetyl-neuraminide alpha-2,8-sialyltransferase 1)
- IL13 (interleukin 13)
- CASS4 (Cas scaffold protein family member 4)
- MICA (MHC class I polypeptide-related sequence A)
- PTGS2 (prostaglandin-endoperoxide synthase 2)
- CRHR1 (corticotropin releasing hormone receptor 1)
- CCL5 (C-C motif chemokine ligand 5)
- CXCL10 (C-X-C motif chemokine ligand 10)
- SRP54 (signal recognition particle 54)
- SERPINE1 (serpin family E member 1)
- CD44 (CD44 molecule (IN blood group))
- IL16 (interleukin 16)
- MMP3 (matrix metallopeptidase 3)
- HLA-DRB1 (major histocompatibility complex, class II, DR beta 1)
- HOXB3 (homeobox B3)
- ADAM10 (ADAM metallopeptidase domain 10)
- CSF1 (colony stimulating factor 1)
- TGFB2 (transforming growth factor beta 2)
